Organism: Homo sapiens
Source: miEAA, NPInter precursor

microRNAs (9):
- hsa-mir-137
- hsa-mir-148a
- hsa-mir-148b
- hsa-mir-196a-2
- hsa-mir-216b
- hsa-mir-320a
- hsa-mir-411
- hsa-mir-421
- hsa-mir-6766

microRNA set: XIAP
